# CUGAUCG

Organism: Rattus norvegicus
Source: miEAA, miRBase Seed family mature

microRNAs (2):
rno-miR-1843b-3p, rno-miR-1843a-3p
